# eye disease

Organism: Homo sapiens
Source: Alliance of Genome Resources disease annotations
Further genes annotated only to more specific terms: 1335
Evidence codes: IAGP association of genotype and phenotype; IEA electronic annotation; IEP expression pattern; IMP mutant phenotype

An eye and adnexa disease that is located in the eye.

Associated genes (32):
- STRA6 (signaling receptor and transporter of retinol STRA6): implicated, IAGP PMID:17273977
- IL10 (interleukin 10): implicated via orthology, IEA based on Il10 (Rno)
- PPARG (peroxisome proliferator activated receptor gamma): marker via orthology, IEA based on Pparg (Rno)
- TLR3 (toll like receptor 3): marker, IEP PMID:16146574
- EYA4 (EYA transcriptional coactivator and phosphatase 4): implicated via orthology, IEA based on eya (Dme)
- TLR4 (toll like receptor 4): marker, IEP PMID:16146574
- COL2A1 (collagen type II alpha 1 chain): implicated, IAGP PMID:19430638
- EYA1 (EYA transcriptional coactivator and phosphatase 1): implicated via orthology, IEA based on eya (Dme)
- CIMIP3 (ciliary microtubule inner protein 3): implicated, IAGP PMID:9425234
- TLR2 (toll like receptor 2): marker, IEP PMID:16146574
- SOX2 (SRY-box transcription factor 2): implicated, IAGP PMID:12612584; IAGP PMID:19471311; IAGP PMID:19921648
- IL1RN (interleukin 1 receptor antagonist): marker, IEP PMID:9152064
- NDP (norrin cystine knot growth factor NDP): implicated, IAGP PMID:1303235
- CTNS (cystinosin, lysosomal cystine transporter): implicated, IMP PMID:26540660
- NEO1 (neogenin 1): marker via orthology, IEA based on Neo1 (Rno)
- TIMP3 (TIMP metallopeptidase inhibitor 3): implicated, IAGP PMID:9400791
- EYA3 (EYA transcriptional coactivator and phosphatase 3): implicated via orthology, IEA based on eya (Dme)
- COL18A1 (collagen type XVIII alpha 1 chain): implicated, IAGP PMID:12415512
- RBP4 (retinol binding protein 4): implicated, IAGP PMID:9888420
- FGF2 (fibroblast growth factor 2): marker via orthology, IEA based on Fgf2 (Rno)
- RP1L1 (RP1 like 1): implicated via orthology, IEA based on rp1l1a (Dre)
- PAX6 (paired box 6): implicated, IAGP PMID:10441571; IAGP PMID:12721955 | implicated via orthology, IEA based on Pax6 (Rno)
- IL1B (interleukin 1 beta): implicated, IAGP PMID:26654556
- COL5A2 (collagen type V alpha 2 chain): implicated, IAGP PMID:16431952
- TNF (tumor necrosis factor): marker, IEP PMID:12186498
- IL18 (interleukin 18): implicated, IAGP PMID:16273766
- RGMA (repulsive guidance molecule BMP co-receptor a): marker via orthology, IEA based on Rgma (Rno)
- MTHFR (methylenetetrahydrofolate reductase): implicated, IAGP PMID:16299146
- RGS9 (regulator of G protein signaling 9): implicated, IAGP PMID:14702087
- MYRF (myelin regulatory factor): implicated via orthology, IEA based on myrf (Dre)
- EYA2 (EYA transcriptional coactivator and phosphatase 2): implicated via orthology, IEA based on eya (Dme)
- F2 (coagulation factor II, thrombin): implicated, IAGP PMID:15077257

Associated genes: implicated, IAGP (4):
FBXW11, FGFR1, HK1, MMP19

Identifier: DOID:5614
Synonyms: eye diseases; eye disorder
Parent terms: is a sensory system disease
Child terms with annotated genes: Cogan syndrome (2); agenesis of corpus callosum, cardiac, ocular, and genital syndrome (1); corneal disease (103); leprosy (20); amblyopia (5); microphthalmia (43); lens disease (152); scleral disease (3); globe disease (5); ocular motility disease (76); visual pathway disease (45); lacrimal apparatus disease (77); blindness (51); Marfan syndrome (26); glaucoma (130); optic nerve disease (179); pupil disease (5); uveal disease (172); conjunctival disease (47); eyelid disease (62); retinal disease (595); ocular hypotension (1); fundus dystrophy (221); Vision Disorders (83); eye adnexa disease (70); Eye Manifestations (1); Ocular Neovascularization (8); Hereditary Eye Diseases (408); Eye Neoplasms (27); Eye Hemorrhage (1); Eye Infections (15); Eye Abnormalities (135); ocular hypertension (142); orbital disease (70); vitreous disease (17); toxocariasis (1); eye degenerative disease (362); refractive error (55)
